late endosome (GO:0005770)
Caenorhabditis elegans, WormEnrichr library GO Cellular Component AutoRIF Predicted zscore

Set type: genes predicted for the term from their co-expression with genes already linked to it

Genes (200):
aakg-1, aakg-4, abts-3, ace-2, acy-4, adm-2, aex-3, akap-1, azin-1, B0546.3, bam-2, bar-1, bris-1, brp-1, C15H9.4, C26D10.6, C34F6.10, C44H9.5, camt-1, catp-7, cccp-1, cdap-2, cebp-1, ced-1, cest-26,
chc-1, ckr-2, clp-4, crim-1, cyld-1, cyp-33C7, daf-2, daf-5, daf-8, dgk-5, dkf-2, dlk-1, dnbp-1, dop-2, dyn-1, eat-6, egl-10, egl-19, egl-4, egl-8, epg-5, exc-5, F21D12.3, F28C1.3, F32B5.6,
F32B5.7, F46G10.2, F55H12.3, fbxl-1, fnip-2, frm-1, frm-10, frm-7, gbb-1, gcy-28, gem-1, gid-2, gldi-2, glt-4, gon-2, gpa-7, gpcp-1, grk-2, H10D12.2, hda-4, hecd-1, hgap-2, hif-1, hipr-1, hir-1,
hpo-11, hum-1, igeg-1, ilcr-1, ipla-2, ipla-7, jnk-1, K03A11.5, K05F1.6, K09E9.1, K09F6.10, kcc-2, klf-1, klp-4, let-23, lfi-1, lim-9, lin-14, lin-18, lin-59, lpin-1, lst-6, M02E1.1, marc-5, mca-3,
mef-2, mgl-2, mig-39, mlk-1, mnk-1, mpz-1, nca-2, ncr-1, nep-11, nhl-2, nhr-126, nhr-5, nhr-6, nhr-88, nhx-4, nkb-1, npr-28, nrx-1, nxf-1, olrn-1, pad-1, par-1, pde-2, pde-4, pde-6,
pdfr-1, pef-1, pes-7, pezo-1, pgp-11, pifk-1A, pitp-1, pkc-1, plc-1, pld-1, plx-1, pod-2, ppm-2, ptc-1, ptp-3, qui-1, R07E4.1, R08F11.1, rabx-5, rbc-1, rbc-2, rbf-1, rege-1, rgs-6, rpm-1,
rskn-2, saeg-1, scav-2, scpr-1, scrm-1, skn-1, slo-2, sma-10, sma-9, spl-3, syx-2, T01E8.1, T04C9.1, T12A7.2, T19D12.6, T23F2.2, tax-6, tbc-14, tom-1, tpa-1, tps-1, trk-1, trpp-8, tub-2, ubc-8,
unc-103, unc-104, unc-11, unc-116, unc-13, unc-14, unc-16, unc-2, unc-26, unc-33, unc-53, unc-73, unc-79, unk-1, vhp-1, W09D10.4, wdfy-3, Y43F8C.3, Y47G6A.5, Y50D7A.8, Y54G2A.26, Y71G10AR.4, Y71H2B.8, zfp-1, ztf-17
